Organism: Dictyostelium discoideum
Source: Gene Ontology annotations
Aspect: biological process
Evidence codes: IEA electronic annotation

Genes annotated directly (1):
- ino80 (CHR group protein): involved in, IEA

Further genes annotated to more specific terms (3):
DDB_G0279501 adprt1A DDB_G0282711

GO term: positive regulation of DNA metabolic process
Any process that activates or increases the frequency, rate or extent of the chemical reactions and pathways involving DNA.
Identifier: GO:0051054
Synonyms: positive regulation of DNA metabolism; up regulation of DNA metabolic process; up-regulation of DNA metabolic process; upregulation of DNA metabolic process
Parent terms: is a positive regulation of macromolecule metabolic process; is a regulation of DNA metabolic process
Regulates: positively regulates DNA metabolic process
Child terms with annotated genes: positive regulation of DNA repair (1); positive regulation of DNA replication (2)
